Organism: Homo sapiens
Source: miEAA, miRWalk Diseases mature

microRNAs (5):
hsa-miR-20a-5p, hsa-miR-17-5p, hsa-miR-92a-3p, hsa-miR-19b-3p, hsa-miR-19a-3p

microRNA set: Hypertension Pulmonary
